TG(18:1(11Z)/20:5(5Z,8Z,11Z,14Z,17Z)/22:2(13Z,16Z))
Homo sapiens, Harmonizome dataset HMDB Metabolites of Enzymes

Link: http://www.hmdb.ca/metabolites/HMDB49629
Set type: metabolite
Association: protein-metabolite associations by manual literature curation
Measurement: association by literature curation

Genes (34):
APOA1, APOA4, APOA5, APOB, APOC3, APOE, CD36, CEL, CES1, CETP, CPT1A, CPT1B, CPT2, DGAT1, DGAT2, LIPA, LIPC, LIPE, LIPF, LIPG, LPL, MGLL, MOGAT1, MOGAT2, MOGAT3,
MTTP, P4HB, PLB1, PNLIP, PNLIPRP1, PNLIPRP2, PNPLA3, PNPLA4, SLC27A1
